Organism: Homo sapiens
Source: miEAA, miRTarBase mature

microRNAs (13):
hsa-miR-92a-3p, hsa-miR-218-5p, hsa-miR-744-5p, hsa-miR-378a-3p, hsa-miR-544a, hsa-miR-767-3p, hsa-miR-6828-3p, hsa-miR-5003-3p, hsa-miR-6847-3p, hsa-miR-98-5p, hsa-miR-484, hsa-miR-6738-3p, hsa-miR-6071

microRNA set: CYB5R3
